# Precursor cell, Brain

Organism: Mus musculus
Source: CellMarker 2.0
Tissue: Brain
Condition: normal

Marker genes (2):
- Neurod1 (neurogenic differentiation 1): single-cell sequencing (PMID 26541607)
- Neurog1 (neurogenin 1): single-cell sequencing (PMID 26541607)

Cell Ontology: CL:0011115
Papers: Single-cell transcriptomics reveals receptor transformations during olfactory neurogenesis. Science (New York, N.Y.) 2015 (PMID 26541607)
